Organism: Homo sapiens
Source: Gene Ontology annotations
Aspect: molecular function
Evidence codes: IDA direct assay; IEA electronic annotation; IMP mutant phenotype; ISS sequence or structural similarity; TAS traceable author statement

Genes annotated directly (10):
- AQP6 (aquaporin 6): enables, ISS
- CCT8L2 (chaperonin containing TCP1 subunit 8 like 2): enables, TAS PMID:10585773
- DCD (dermcidin): enables, IDA PMID:23426625
- GABRB1 (gamma-aminobutyric acid type A receptor subunit beta1): enables, IEA
- LRRC8A (leucine rich repeat containing 8 VRAC subunit A): contributes to, IMP PMID:24725410; IMP PMID:24790029
- MCOLN1 (mucolipin TRP cation channel 1): enables, ISS; IEA
- MCOLN3 (mucolipin TRP cation channel 3): enables, ISS; IEA
- PANX1 (pannexin 1): enables, ISS; IEA
- SLC1A1 (solute carrier family 1 member 1): enables, IEA
- SLC26A7 (solute carrier family 26 member 7): enables, IEA

Further genes annotated to more specific terms (84):
- ANO1 (anoctamin 1)
- ANO10 (anoctamin 10)
- ANO2 (anoctamin 2)
- ANO3 (anoctamin 3)
- ANO4 (anoctamin 4)
- ANO5 (anoctamin 5)
- ANO6 (anoctamin 6)
- ANO7 (anoctamin 7)
- ANO8 (anoctamin 8)
- ANO9 (anoctamin 9)
- APOL1 (apolipoprotein L1)
- BEST1 (bestrophin 1)
- BEST2 (bestrophin 2)
- BEST3 (bestrophin 3)
- BEST4 (bestrophin 4)
- BSND (barttin CLCNK type accessory subunit beta)
- CFTR (CF transmembrane conductance regulator)
- CHGB (chromogranin B)
- CLCA1 (chloride channel accessory 1)
- CLCA2 (chloride channel accessory 2)
- CLCA4 (chloride channel accessory 4)
- CLCC1 (chloride channel CLIC like 1)
- CLCN1 (chloride voltage-gated channel 1)
- CLCN2 (chloride voltage-gated channel 2)
- CLCN3 (Cl-/H+ antiporter 3)
- CLCN4 (Cl-/H+ antiporter 4)
- CLCN5 (Cl-/H+ antiporter 5)
- CLCN6 (Cl-/H+ antiporter 6)
- CLCN7 (Cl-/H+ antiporter 7)
- CLCNKA (chloride voltage-gated channel Ka)
- CLCNKB (chloride voltage-gated channel Kb)
- CLIC1 (CLIC family member 1)
- CLIC2 (CLIC family member 2)
- CLIC3 (CLIC family member 3)
- CLIC4 (CLIC family member 4)
- CLIC6 (CLIC family member 6)
- FXYD3 (FXYD domain containing ion transport regulator 3)
- GABRA1 (gamma-aminobutyric acid type A receptor subunit alpha1)
- GABRA2 (gamma-aminobutyric acid type A receptor subunit alpha2)
- GABRA3 (gamma-aminobutyric acid type A receptor subunit alpha3)
- GABRA5 (gamma-aminobutyric acid type A receptor subunit alpha5)
- GABRB2 (gamma-aminobutyric acid type A receptor subunit beta2)
- GABRB3 (gamma-aminobutyric acid type A receptor subunit beta3)
- GABRD (gamma-aminobutyric acid type A receptor subunit delta)
- GABRE (gamma-aminobutyric acid type A receptor subunit epsilon)
- GABRG2 (gamma-aminobutyric acid type A receptor subunit gamma2)
- GABRG3 (gamma-aminobutyric acid type A receptor subunit gamma3)
- GABRP (gamma-aminobutyric acid type A receptor subunit pi)
- GABRQ (gamma-aminobutyric acid type A receptor subunit theta)
- GABRR1 (gamma-aminobutyric acid type A receptor subunit rho1)
- GABRR2 (gamma-aminobutyric acid type A receptor subunit rho2)
- GABRR3 (gamma-aminobutyric acid type A receptor subunit rho3)
- GLRA1 (glycine receptor alpha 1)
- GLRA2 (glycine receptor alpha 2)
- GLRA3 (glycine receptor alpha 3)
- GLRB (glycine receptor beta)
- GPHRA (golgi pH regulator A)
- GPHRB (golgi pH regulator B)
- LRRC8B (leucine rich repeat containing 8 VRAC subunit B)
- LRRC8C (leucine rich repeat containing 8 VRAC subunit C)
- LRRC8D (leucine rich repeat containing 8 VRAC subunit D)
- LRRC8E (leucine rich repeat containing 8 VRAC subunit E)
- MFSD8 (major facilitator superfamily domain containing 8)
- OCA2 (OCA2 melanosomal transmembrane protein)
- P2RX5 (purinergic receptor P2X 5)
- PACC1 (proton activated chloride channel 1)
- SLC17A3 (solute carrier family 17 member 3)
- SLC17A6 (solute carrier family 17 member 6)
- SLC17A7 (solute carrier family 17 member 7)
- SLC17A8 (solute carrier family 17 member 8)
- SLC1A4 (solute carrier family 1 member 4)
- SLC1A7 (solute carrier family 1 member 7)
- SLC26A11 (solute carrier family 26 member 11)
- SLC26A8 (solute carrier family 26 member 8)
- SLC26A9 (solute carrier family 26 member 9)
- SLC5A8 (solute carrier family 5 member 8)
- TMC4 (transmembrane channel like 4)
- TMEM87A (transmembrane protein 87A)
- TTYH1 (tweety family member 1)
- TTYH2 (tweety family member 2)
- TTYH3 (tweety family member 3)
- VDAC1
- VDAC2
- VDAC3

GO term: monoatomic anion channel activity
Enables the energy-independent facilitated diffusion of a monoatomic anion through a transmembrane aqueous pore or channel.
Identifier: GO:0005253
Parent terms: is a monoatomic ion channel activity; is a monoatomic anion transmembrane transporter activity
Child terms with annotated genes: volume-sensitive anion channel activity (10); chloride channel activity (74); voltage-gated monoatomic anion channel activity (18); fluoride channel activity (1); ligand-gated monoatomic anion channel activity (45); iodide channel activity (1)
